alpha-1,3-mannosyltransferase activity
Caenorhabditis elegans, Gene Ontology annotations

Catalysis of the transfer of a mannose residue to an oligosaccharide, forming an alpha-(1->3) linkage.

Identifier: GO:0000033
Parent terms: is a mannosyltransferase activity
Child terms with annotated genes: GDP-Man:Man(1)GlcNAc(2)-PP-Dol alpha-1,3-mannosyltransferase activity (2); dol-P-Man:Man(5)GlcNAc(2)-PP-Dol alpha-1,3-mannosyltransferase activity (1)
Aspect: molecular function
Evidence codes: IBA biological aspect of ancestor

Genes annotated directly (1):
- algn-2 (Alpha-1,3/1,6-mannosyltransferase ALG2): enables, IBA

Further genes annotated to more specific terms (2):
- bus-8B (Alpha-1,3/1,6-mannosyltransferase ALG2)
- algn-3 (dolichyl-P-Man:Man5GlcNAc2-PP-dolichol alpha-1,3-mannosyltransferase)
